Programmed cell death 1 ligand 1 (PD-L1)
Therapeutic Target Database, successful target

Gene: CD274
Synonyms: hPD-L1; Programmed death ligand 1; PDL1; PDCD1LG1; PDCD1L1; PDCD1 ligand 1; B7H1; B7-H1; B7 homolog 1
Class: Immunoglobulin
Function: As a ligand for the inhibitory receptor PDCD1/PD-1, modulates the activation threshold of T-cells and limits T-cell effector response. Through a yet unknown activating receptor, may costimulate T-cell subsets that predominantly produce interleukin-10 (IL10). Plays a critical role in induction and maintenance of immune tolerance to self.

Drugs by highest clinical status
Approved: Avelumab; Durvalumab (modulator); RG-7446; Bavencio (inhibitor); Atezolizumab
Approved in China: Sugemalimab
Phase 3: MEDI4736 (modulator); MPDL-3280A (modulator); CS1001; A167; KN046
Phase 2: Pidilizumab; KN035; CX-072 (inhibitor); INCB86550; Bintrafusp alfa; M7824 (inhibitor)
Phase 1/2: BGB-A333; GS-4224; NM21-1480
Phase 1: LY3300054; MSB2311; Anti-PD-L1; FAZ053 (inhibitor); Anti-PD-L1 CSR T cells (car-t-cell-therapy); BMS-986189 (inhibitor); Cosibelimab; CA-170; PD-L1 t-haNK; KD033; C-Met/PD-L1 CAR-T Cell (car-t-cell-therapy(dual specific)); CA-170 (inhibitor); FS118; PF-07257876; MCLA-145; GEN1046; ALPN-202; TAK-252; INBRX-105; LY3415244; A337; IBI318
Patented: PMID30107136-Compound-Example2 (inhibitor); PMID30107136-Compound-Example1 (inhibitor)
Investigative: PMID30247903-Compound-General structure7 (inhibitor); CA-327 (inhibitor); PMID30247903-Compound-General structure8 (inhibitor); PMID30247903-Compound-General structure5 (inhibitor); PMID30247903-Compound-General structure12 (inhibitor); PMID30247903-Compound-General structure9 (inhibitor); PMID30247903-Compound-General structure6 (inhibitor); PMID30247903-Compound-General structure10 (inhibitor); YH011; YH010
